# GO0034088 maintenance of mitotic sister chromatid cohesion

Organism: Mus musculus
Source: miEAA, miRWalk GO mature

microRNAs (3):
- mmu-miR-335-5p
- mmu-miR-301b-3p
- mmu-miR-17-5p
